InterPro Predicted Protein Domain Annotations
Organism: Homo sapiens
Source: Harmonizome
Protein domains predicted for gene products based on sequence similarity to known domain signatures

## Carbohydrate/puine kinase, PfkB, conserved site
Genes: ADK, RBKS

## SLC41 divalent cation transporters, integral membrane domain
Genes: SLC41A1, SLC41A2, SLC41A3

## Transmembrane protein 35
Genes: TMEM35A

## Myeloid transforming gene on chromosome 8 (MTG8)
Genes: RUNX1T1

## Ribonuclease P/MRP, subunit p20
Genes: POP7

## Natriuretic peptide receptor
Genes: NPR1, NPR2, NPR3

## WASH complex subunit 7
Genes: WASHC4

## Mitogen-activated protein kinase kinase kinase 13
Genes: MAP3K13

## Sorting nexin-18
Genes: SNX18

## Mediator complex, subunit Med25, von Willebrand factor type A
Genes: MED25

## Vacuolar protein sorting-associated protein 11
Genes: VPS11

## Fetuin-A-type cystatin domain
Genes: AHSG

## Ribosomal protein S12/S23
Genes: MRPS12, RPS23

## Agmatinase-related
Genes: AGMAT

## mRNA splicing factor, thioredoxin-like U5 snRNP
Genes: TXNL4A, TXNL4B

## Elongated TPR repeat-containing domain
Genes: FKBP5, FKBP8

## Ribosomal protein L35
Genes: MRPL35

## Hedgehog protein, Hint domain
Genes: DHH, IHH, SHH

## Cobalamin (vitamin B12)-binding transporter, eukaryotic
Genes: CBLIF, TCN1, TCN2

## Signal transduction histidine kinase EnvZ-like, dimerisation/phosphoacceptor domain
Genes: CASS4, CNTLN

## Dcp1-like decapping
Genes: DCP1A, DCP1B

## Retinoic acid receptor responder protein 1
Genes: RARRES1

## Ran-GTPase activating protein 1, C-terminal
Genes: RANGAP1

## DNA replication complex GINS protein Psf2
Genes: GINS2

## Magnesium-dependent phosphatase-1, eukaryotic/arcaheal type
Genes: MDP1

## Proline-rich protein PRCC
Genes: PRCC

## Sodium-dependent phosphate transport protein 2C
Genes: SLC34A3

## ATP-binding cassette subfamily A member 1
Genes: ABCA1

## Solute carrier family 26 member 8 (testis anion transporter 1)
Genes: SLC26A8

## Ribosomal protein L7Ae/L8/Nhp2 family
Genes: NHP2, SNU13, RPL7A

